Gene list: Multicentric reticulohistiocytosis
Species: Homo sapiens
Database: Enrichr library Rare Diseases AutoRIF Gene Lists
Set type: genes associated with a disease
Resource: https://amp.pharm.mssm.edu/geneshot/

Genes (41):
- PTS (6-pyruvoyltetrahydropterin synthase)
- MTOR (mechanistic target of rapamycin kinase)
- POMC (proopiomelanocortin)
- TNFSF11 (TNF superfamily member 11)
- CCL2 (C-C motif chemokine ligand 2)
- TTPA (alpha tocopherol transfer protein)
- SMS (spermine synthase)
- TNFRSF11A (TNF receptor superfamily member 11a)
- PCNA (proliferating cell nuclear antigen)
- S100A1 (S100 calcium binding protein A1)
- CSK (C-terminal Src kinase)
- CD1A (CD1a molecule)
- ECD (ecdysoneless cell cycle regulator)
- AFP (alpha fetoprotein)
- MKI67 (marker of proliferation Ki-67)
- CDA (cytidine deaminase)
- CD1C (CD1c molecule)
- CD68 (CD68 molecule)
- IL10 (interleukin 10)
- CAST (calpastatin)
- PTPRC (protein tyrosine phosphatase receptor type C)
- MAL (mal, T cell differentiation protein (MAL blood group))
- ITCH (itchy E3 ubiquitin protein ligase)
- HP (haptoglobin)
- CD163 (CD163 molecule)
- TNF (tumor necrosis factor)
- CD4 (CD4 molecule)
- SMPD1 (sphingomyelin phosphodiesterase 1)
- CD34 (CD34 molecule)
- LEPR (leptin receptor)
- CEACAM5 (CEA cell adhesion molecule 5)
- TNFRSF11B (TNF receptor superfamily member 11b)
- CAD (carbamoyl-phosphate synthetase 2, aspartate transcarbamylase, and dihydroorotase)
- PALM (paralemmin)
- GAN (gigaxonin)
- CD14 (CD14 molecule)
- NODAL (nodal growth differentiation factor)
- KY (kyphoscoliosis peptidase)
- SDC1 (syndecan 1)
- MUM1
- LAT (linker for activation of T cells)
